GO term: enterobactin binding
Species: Macaca mulatta
Database: Gene Ontology annotations
Description: Binding to enterobactin.
Identifier: GO:1903981
Synonyms: enterochelin binding
Parent terms: is a macrolide binding; is a anion binding; is a heterocyclic compound binding
Aspect: molecular function
Evidence codes: IBA biological aspect of ancestor; IEA electronic annotation; ISS sequence or structural similarity

Genes annotated directly (2):
- LCN2 (lipocalin 2): enables, IEA
- ALB (albumin): enables, IBA; IEA; ISS
